Relations of Homo sapiens OR1D2 in curated interaction databases, through Pathway Commons

OR1D2 interacts with CIT (BioGRID) [PMID 31586073]; MPDZ (IntAct) [PMID 19909339].